ZNF160 (zinc finger protein 160)
Homo sapiens, ChEA3 tissue library, lymphatic

Content: genes co-expressed with the factor in samples of this tissue

Co-expressed genes (300):
ZNF37A, TAF4B, ZNF37BP, NIN, AKAP13, MYCBP2, ZNF141, BRD10, SIMC1, TET2, PCF11, USP34, TRIM38, TEX35, ZNF506, MYLK3, SLF2, USP24, C12orf42, DOP1A, B4GALNT2, ZC3H11A, SMCHD1, AKR1B15, KRIT1,
ZEB2, ZNF493, CFLAR, PGBD2, RESF1, DDX6, ZFC3H1, RP11-484L7.2, SETX, ZNF546, ZNF175, ITSN2, CHD2, SON, ZNF780B, PEAK1, SF3B1, CCNT2, VPS13D, CDK12, RP11-10O17.1, SIPA1L1, ZNF12, TIGD1, EP300,
SMG1, RP11-274B21.1, DYRK1A, ZNF721, PHC3, RP11-488L18.4, CREBBP, BOD1L1, SETD2, ZMYM6, CYB5R5, SP1, GRK3, GADL1, SCAF11, DPY19L2P2, USF3, BTAF1, BTLA, ZNF670-ZNF695, VPS13C, CLEC2D, SPG11, MS4A14, SHISAL2A,
LPAR5, IFNK, EFHC1, KMT2A, CDK13, CEACAM8, ZNF782, ZNF233, NSD3, ZNF594, JMJD1C, ANKRD13A, ADAM32, FGF13, ALG13, NKTR, FNBP4, ZBTB20, SMAD4, MARK3, RBM25, POU5F2, ASH1L, TUT7, VNN2,
ATM, ALPK1, ATP6V0A2, PLXNC1, TPRXL, USP15, TRAPPC3L, IKZF3, ZNF780A, MAP3K1, PIAS1, SZT2, BPTF, LRCH3, RREB1, BAZ1A, FBXW7, ZNF585A, TMEM131L, STK4, AC024560.3, QTMAN, ZBED5, AMN1, PAXBP1,
ESR2, SENP6, COA1, MARCHF1, KDM3B, TPH2, DICER1, NFAT5, LRCH1, ARL10, SMAP2, SECISBP2, TLR1, OMA1, TLK1, ZNF789, GSAP, ZNF430, VNN1, CLN5, BBIP1, MAP3K15, KCNV1, ADGB, TNRC6B,
NOPCHAP1, NCOA3, ZNF441, FBXO15, GLS, TLK2, RP11-386I23.1, PRRC2C, CLASP2, OGA, ANKRD12, USP45, C2CD5, ELK4, ZNF623, ANKHD1, SMAD2, LHFPL5, PLEKHF2, TAB3, SYT15, DOCK11, ZNF107, DMTF1, NIPBL,
ZNF746, ZSCAN30, FAM13B, CEP95, PHF3, POU2F1, NGLY1, KDM7A, ZNF737, ZNF585B, ARID1B, CEP120, ACOT11, DYNAP, ZNF525, LRIG2, ADCY10P1, UGT8, RBM26, DDHD1, CCDC66, STIM2, CNTRL, KANSL1, OLA1P3,
BIRC6, CEP350, DDX17, OGT, CEPT1, FAM193A, REL, ZCCHC2, AJAP1, DOCK8, FRYL, ZNF814, PARP14, ICE2, CYB5R4, AKAP11, SELL, DMXL1, SLC12A6, PNISR, PDE6A, OR5G3, HLA-DQA1, PMS2CL, ACSF3,
INO80, CHRM5, DCAF17, RP11-848G14.5, RP11-646I6.3, ZNF439, COL4A3, FLACC1, HTN3, KMT2E, DIP2B, ZPBP2, ATOSA, INTU, CTC-281F24.3, CCSER1, TLR6, PRDM7, RP11-346E8.1, DMAC2L, OR5G1P, AGFG1, RC3H1, SCAF8, SESN3,
ZBTB25, RICTOR, SLC13A4, MEF2A, ZNF391, RNFT1P2, ZNF484, ZNF510, TEX9, ATP8A1, RP11-652G5.2, PPP4R3A, DENND4A, DIDO1, SETDB2, TRIM4, CCDC169, MYO9B, MARF1, TMEM131, FCAR, PAPOLA, GOLGA2P5, ZNF562, RNF169,
NPHP3, MYSM1, ST3GAL5, ZFP3, ZNF480, CEP135, PHLPP2, ZNF415P1, TLR5, SPATA1, ATXN3, SPEN, ZNF471, TTC34, ZNF674, ZNF708, TCEANC2, ASB14, DPP8, ZC3H12D, AL023806.1, TASOR, GVINP1, WDR33, ERVW-1
